Relations of Homo sapiens SLC7A1 in MSigDB transcription factor motif sets, through Pathway Commons

SLC7A1 has its expression controlled by ETS1; FOXO4; HMGA1; MEF2A; RFX1; SP1; SPI1; SRF; SRY; STAT6; TP53 [PMID 19946333].